# R-7050

Organism: Homo sapiens
Source: Probes & Drugs

Targets (7):
- NPSR1 (neuropeptide S receptor 1): biochemical pActivity 5.4
- ALDH1A1 (aldehyde dehydrogenase 1 family member A1): biochemical pActivity 5.1
- LMNA (lamin A/C): biochemical pActivity 5.7
- PAX8 (paired box 8): cellular pActivity 5.82
- CYP2C19 (cytochrome P450 family 2 subfamily C member 19): biochemical pActivity 5.85
- CYP1A2 (cytochrome P450 family 1 subfamily A member 2): biochemical pActivity 6.15
- CYP2C9 (cytochrome P450 family 2 subfamily C member 9): biochemical pActivity 5.05
